# negative regulation of mesenchymal to epithelial transition involved in metanephros morphogenesis (GO:0003340)

Organism: Rattus norvegicus
Source: miEAA, GO Annotations indirect mature

microRNAs (1):
rno-miR-200a-3p
